formaldehyde dehydrogenase (NAD+) activity
Pseudomonas aeruginosa PAO1, Gene Ontology annotations

Catalysis of the reaction: formaldehyde + H2O + NAD+ = formate + 2 H+ + NADH.

Identifier: GO:0018467
Synonyms: glutathione-independent formaldehyde dehydrogenase activity
Parent terms: is a aldehyde dehydrogenase (NAD+) activity
Aspect: molecular function
Evidence codes: IEA electronic annotation; ISS sequence or structural similarity

Genes annotated directly (2):
- adhC (alcohol dehydrogenase): enables, ISS PMID:11133961
- fdhA (glutathione-independent formaldehyde dehydrogenase): enables, IEA; ISS
